Disease: hereditary lymphedema IA
Species: Danio rerio
Database: Alliance of Genome Resources disease annotations
Description: A hereditary lymphedema characterized by autosomal dominant inheritance that has material basis in mutation in the FLT4 gene on chromosome 5q35.
Identifier: DOID:0070210
Synonyms: early-onset primary congenital lymphedema; hereditary lymphedema type I; LMPH1A; LMPHM1; LYMPHATIC MALFORMATION 1; MILROY DISEASE LYMPHEDEMA
Parent terms: is a hereditary lymphedema; is a autosomal dominant disease
Evidence codes: IEA electronic annotation

Associated genes (1):
- flt4 (fms related receptor tyrosine kinase 4): implicated via orthology, IEA based on FLT4 (Hsa)
